Organism: Homo sapiens
Source: ChEA3 tissue library, lymphatic
Content: genes co-expressed with the factor in samples of this tissue

Co-expressed genes (300):
AHSP, GYPA, GYPB, HBM, TRIM10, HEMGN, RHAG, EPB42, ALAS2, HBA1, SPTA1, HBA2, CHGA, CTRB1, HBZ, CPA1, INS, CPA2, CELA3A, CLPS, SYCN, AC104389.1, CEL, GP2, CTRB2,
HBG1, PNLIPRP2, GCG, AQP12B, HBE1, REG3G, RBPJL, HBG2, PRSS1, PTF1A, HBBP1, TMCC2, CCKAR, CRABP1, DLK1, PLA2G1B, CPB1, CTRC, RP6-149D17.1, AQP12A, SERPINI2, CRYBA2, PNLIPRP1, ANK1, MADCAM1,
NKX6-1, KCNK16, DPEP1, SFRP5, HBQ1, SLC4A1, SPTB, SST, ASTN1, IGF2, PLPPR5, CELA3B, SHISA7, XPO7, BPGM, CTSE, HMBS, PPY, TCF21, XK, GFRA3, KLF1, VWA5B2, PRSS35, LY6G6D,
SPINK1, NFE2, RNF186, MAGEL2, CTC-756D1.1, TMEM196, LY6G6F, SEMA6D, GP9, TRIM58, OSBP2, RIPOR3, MIMS3P, PF4, RP11-307E17.11, DCAF12, LRRC4B, GATA5, PRSS3P2, CFTR, AQP8, SCGN, SLC25A37, DADB-110M10.7, XXBAC-BPG32J3.19,
FRZB, DAMA-236L13.19, NKX2-5, ADRA1D, GAP43, SCG5, GFRA2, PHOSPHO1, ATP1B2, KEL, KAZALD1, TSPO2, PRR35, KRT35, MFSD2B, PGM5P4, NYNRIN, SLC39A5, SMTNL2, STRADB, MYL4, EPHA8, ERP27, PCDH18, SGCG,
IFIT1B, LTBP4, CFC1B, BTBD17, AGTR2, APLNR, RUNDC3A, NCOA4, UCN3, KCNH2, EFNB3, MEST, PDGFRB, CHRM4, TLX1, RHCE, COL5A1, GYPE, HBB, PTK7, CNTN1, DMTN, NPHS2, GPR88, IL17RD,
UBE2O, IL22RA1, CCDC8, BRINP2, PLEKHA6, FECH, EMILIN1, TUBB1, GATM, SLC35D3, COL6A6, SSTR1, RNF10, EFNB1, ADCYAP1R1, PCSK1N, TMEM72, LRRN4, ELN, TMEM132E, NGFR, ADGRA2, ADGRL2, SNCA, EDN3,
GPR119, RP11-331F4.4, REG1A, ST8SIA3, CAPN6, MIMS2, OR2W3, PTPRD, PPBP, ABCB10, PLVAP, PHOX2B, GFI1B, GLI2, MARCHF8, KANK4, LY6H, GRIK2, SLC2A1, P3H2, NATD1, COL3A1, CADM2, UNC5C, ANTXR1,
INS-IGF2, SYNPR, ITGA2B, OPCML, MKRN1, CHODL, FAM171A2, OIT3, CPNE4, CETP, TLCD4, ISYNA1, TRAK2, FBLN5, SLC40A1, IGDCC4, TGFBI, SLC16A9, GPC6, BCAM, ABCC13, SLC14A1, LGMN, SLC6A9, KCTD16,
GPBAR1, NKX2-3, FIBIN, SLIT2, FBN3, SGCD, NKX3-2, FHDC1, EPOR, RPS17P8, LINGO1, GAD2, C1QC, LRRC3B, EDNRA, HBD, CXCR2P1, COL1A1, CTD-2233C11.3, CRYGD, LEFTY1, FGF12, TIMD4, KLHL13, CLDN6,
RTN4R, CPOX, SLC25A39, STC2, VCAM1, CA1, CALCR, CD5L, DCX, PTN, RHOXF1P3, GUCY1B1, CNGA3, TRDV1, SLC4A4, TATDN2P3, LAMC3, KIF12, FRAS1, PRYP1, XKRY, CORO2B, MNX1, PLAGL1, BLVRB,
PRSS33, NPR3, NRROS, TMEM179, RP11-357E16.1, MPP1, PRDM16, ARHGAP1, SERPINI1, CNTN4, RFX6, DKK2, CFP, SCTR, CSF1R, TNN, IGHJ2P, ISLR, ROR2, ALAD, TRGV5, PAK5, DENND2A, DNAJC6, TLE2

Transcription factor: GATA1 (GATA binding protein 1)
